GOCC_GRANULAR_COMPONENT
Homo sapiens, MSigDB 2026.2.Hs, GO cellular component

granular component

Exact source: GO:0001652

Members (6):
RRP1B, FBL, NPM1, SURF6, CLEC3B, CDKN2AIP
